TP73-AS1
Homo sapiens, miEAA, NPInter mature

microRNAs (117):
- hsa-miR-100-5p
- hsa-miR-106a-3p
- hsa-miR-10a-3p
- hsa-miR-10b-3p
- hsa-miR-1224-3p
- hsa-miR-125a-3p
- hsa-miR-125b-5p
- hsa-miR-127-5p
- hsa-miR-129-2-3p
- hsa-miR-129-5p
- hsa-miR-1306-3p
- hsa-miR-136-3p
- hsa-miR-138-2-3p
- hsa-miR-140-3p
- hsa-miR-141-3p
- hsa-miR-145-3p
- hsa-miR-147b-3p
- hsa-miR-149-3p
- hsa-miR-152-3p
- hsa-miR-154-3p
- hsa-miR-155-3p
- hsa-miR-15b-5p
- hsa-miR-16-1-3p
- hsa-miR-185-3p
- hsa-miR-187-3p
- hsa-miR-188-3p
- hsa-miR-18a-3p
- hsa-miR-18b-5p
- hsa-miR-195-3p
- hsa-miR-199a-5p
- hsa-miR-199b-5p
- hsa-miR-200a-5p
- hsa-miR-200b-5p
- hsa-miR-200c-3p
- hsa-miR-202-3p
- hsa-miR-204-3p
- hsa-miR-211-3p
- hsa-miR-214-5p
- hsa-miR-218-1-3p
- hsa-miR-219a-5p
- hsa-miR-22-3p
- hsa-miR-223-3p
- hsa-miR-25-3p
- hsa-miR-27b-3p
- hsa-miR-296-3p
- hsa-miR-29b-2-5p
- hsa-miR-302a-3p
- hsa-miR-3064-3p
- hsa-miR-31-5p
- hsa-miR-3129-5p
- hsa-miR-3184-3p
- hsa-miR-324-3p
- hsa-miR-326
- hsa-miR-328-3p
- hsa-miR-330-3p
- hsa-miR-338-3p
- hsa-miR-340-5p
- hsa-miR-342-3p
- hsa-miR-346
- hsa-miR-34a-3p
- hsa-miR-34c-5p
- hsa-miR-363-5p
- hsa-miR-367-3p
- hsa-miR-370-3p
- hsa-miR-371a-3p
- hsa-miR-376c-3p
- hsa-miR-377-3p
- hsa-miR-378a-5p
- hsa-miR-378b
- hsa-miR-378c
- hsa-miR-378d
- hsa-miR-378e
- hsa-miR-378f
- hsa-miR-378h
- hsa-miR-378i
- hsa-miR-382-5p
- hsa-miR-384
- hsa-miR-409-5p
- hsa-miR-422a
- hsa-miR-423-5p
- hsa-miR-424-5p
- hsa-miR-429
- hsa-miR-4306
- hsa-miR-4319
- hsa-miR-449a
- hsa-miR-449b-3p
- hsa-miR-4500
- hsa-miR-4644
- hsa-miR-4735-5p
- hsa-miR-485-3p
- hsa-miR-486-3p
- hsa-miR-493-5p
- hsa-miR-494-3p
- hsa-miR-495-3p
- hsa-miR-497-3p
- hsa-miR-503-3p
- hsa-miR-506-3p
- hsa-miR-5195-3p
- hsa-miR-520f-3p
- hsa-miR-532-3p
- hsa-miR-542-3p
- hsa-miR-551a
- hsa-miR-551b-5p
- hsa-miR-5688
- hsa-miR-613
- hsa-miR-615-3p
- hsa-miR-6504-3p
- hsa-miR-665
- hsa-miR-668-3p
- hsa-miR-6835-3p
- hsa-miR-6866-3p
- hsa-miR-6884-5p
- hsa-miR-6893-3p
- hsa-miR-744-3p
- hsa-miR-9-5p
- hsa-miR-92a-1-5p
- hsa-miR-92b-3p
